arrhythmogenic right ventricular dysplasia 8
Homo sapiens, Rat Genome Database disease ontology annotations

An arrhythmogenic right ventricular dysplasia that has material basis in heterozygous mutation in the gene encoding desmoplakin (DSP) on chromosome 6p24.

Identifier: DOID:0110076
Synonyms: arrhythmogenic right ventricular cardiomyopathy 8; arrhythmogenic right ventricular cardiomyopathy, type 8; ARVC8; ARVD8; familial arrhythmogenic right ventricular dysplasia 8
Parent terms: is a arrhythmogenic right ventricular cardiomyopathy; is a autosomal dominant disease
Evidence codes: EXP inferred from experiment; IAGP association of genotype and phenotype; ISS sequence or structural similarity

Genes annotated directly (2):
- DSP (desmoplakin): EXP from CTD; IAGP from ClinVar; IAGP from OMIM; 57 more
- TUBB3 (tubulin beta 3 class III): IAGP from ClinVar; IAGP from ClinVar PMID:25741868
